MT4 (Homo sapiens): relations recorded in MSigDB transcription factor motif sets

MT4 has its expression controlled by MAZ; MTF1; RFX1; SREBF1.